Organism: Homo sapiens
Source: DisGeNET, all sources
Class: Pathologic Function

Score 0.1 to 0.3 (6):
- CHRNE (cholinergic receptor nicotinic epsilon subunit)
- GP1BA (glycoprotein Ib platelet subunit alpha)
- GP1BB (glycoprotein Ib platelet subunit beta)
- GP9 (glycoprotein IX platelet)
- ITGA2B (integrin subunit alpha 2b)
- ITGB3 (integrin subunit beta 3)

Disease: Impaired ristocetin-induced platelet aggregation
UMLS: C4023154
